Organism: Homo sapiens
Source: Enrichr library Rare Diseases GeneRIF ARCHS4 Predictions
Set type: genes associated with a disease
Resource: https://www.ncbi.nlm.nih.gov/gene/about-generif

Genes (200):
ALDH4A1, SBNO2, CTSZ, SRXN1, CCR1, HMOX1, APOE, APOC1, KNG1, GAA, SLC17A5, TNIP1, GK, SPHK1, TREM2, GRINA, LILRB4, DRAM1, DMP1, ABCD1, SEMA6B, TICAM1, XXBAC-BPG116M5.17, USP12, FNDC3B,
TNS3, CHAD, RNF19B, PRODH2, SLCO2B1, SIRPA, PLEKHO2, TMEM51, CD163, CD68, PI4K2A, NPC2, ASGR2, IGF2R, ZC3H12A, FCGRT, ITIH3, A2M, F5, NPL, IFI30, VSIG4, TOM1, ARHGAP31, MMP19,
CXCL3, IL1RN, CFB, PSAP, METRNL, TGOLN2, RRBP1, LAMP1, SDC2, SPSB1, POR, NECTIN2, CYFIP1, MSC, CXCL8, CCRL2, SELENOP, SIGLEC1, C3AR1, GNS, GJB1, CAPG, FLVCR2, IER3, DPP4,
EPOP, LILRB5, CTSL, KCNK13, TYMP, SLC16A3, ATP13A3, RAB20, NINJ1, CYP27A1, PILRA, ARHGEF11, F2, CMKLR1, IFNGR2, GM2A, MVP, PLA2G7, GPR84, ANGPTL7, TMEM127, IL13RA1, GRN, LGMN, C2,
SERPINA1, AGT, RAB7B, MMP14, MST1, SLC15A3, MMP9, TMEM37, ANPEP, FAM20C, HNMT, SLC7A7, EHD1, HEXB, C1QC, APOH, ACP2, IBSP, OGFR, RNASE1, PCK2, MGAT1, SNX9, FNIP2, IRAK2,
PTGS2, LRP1, AMPD3, EMILIN2, CCR5, ICAM1, MAN2B1, ACSL1, OSGIN1, CXCL16, SERPINF2, FPR3, SLC49A3, SLC39A14, ITIH2, FTL, NAGLU, SRC, PLAUR, A1CF, ARHGEF10L, PROC, C1QA, SOD2, CD84,
SLC2A6, ATRN, FUCA1, APOC4-APOC2, SLC36A1, CREG1, SDF4, FOLR2, MEPE, SLC43A2, NR1H3, CHMP4B, LHFPL2, CSF1R, F11, TNFAIP2, CD14, PKD2L1, PFKFB3, SQOR, LACTB, NR1H4, CTSA, ACSL4, UGT2B7,
COL10A1, AMBP, PXDC1, MAFB, TSPAN4, CYP1B1, C3, SOST, CLEC5A, CEBPB, NUCB1, CTSB, C4A, TMBIM1, ENG, CTSD, SFRP4, ZMYND15, ADAP2, PAH, SOCS3, SERPIND1, BCL3, KMO, TMEM176A

Set: Renal rickets
